# hsa-miR-4279

Organism: Homo sapiens
Source: Harmonizome dataset TargetScan Predicted Conserved microRNA Targets
Set type: microRNA
Association: target gene-microRNA associations predicted using conserved miRNA seed sequences
Measurement: association by computational motif search

Genes (274):
ABHD4, CTXN3, RIMS3, SMARCA1, BCDIN3D, TOB2, FBP1, CASK, USP18, PRUNE1, SSR3, DKC1, RALGAPB, FZD1, RXRA, SH3BGRL, MMD2, USF3, LRRC59, HECA, ENAH, RPAP2, DLG1, ARHGEF28, AFF1,
C5orf63, ADM, POU6F1, GNG2, ZFTRAF1, FNDC3A, TTLL4, ADD2, CD274, RAD51D, RAX, MOXD1, SIRT5, GFPT2, TLK2, TNS1, P4HA3, MCTP2, SSH1, LOC100505478, NCOA1, DHRS12, PTP4A2, ARID1A, TMEM164,
ZNF512, TGIF2, IRF4, NTRK2, BRME1, VSIG1, MRPS27, NRAS, ZNF24, KIRREL1, GEMIN5, TFCP2, STX6, SPEG, MAP1B, ZNF831, BLOC1S5, SNX19, NAV1, KCNMA1, C11orf87, TRPS1, STAT5B, SOX10, BCL9,
ANKRD13A, CADM4, WBP2, GLCCI1, BEND3, CCDC148, PATE1, VEGFA, ARHGAP20, NDST1, HNRNPDL, CDKL2, KCND1, DCANP1, PHF8, NPAS3, ZNF772, CPEB4, UCK2, BCORL1, FBXO45, ZNF385C, STXBP5, RAB11FIP3, KLF12,
MSR1, DCC, COG5, BICRA, MCTP1, SRF, ARHGEF7, HNRNPU, PDK2, MAN1A1, HNRNPA1, EREG, KCTD15, SNTA1, ERP44, RIPPLY1, UBFD1, MRFAP1, MGAT3, TANC2, FRMD4A, MAN1C1, SLC6A2, RANBP9, RTL5,
ZRANB1, SMDT1, CACNA1E, BAZ1A, FOSB, SALL2, STAG2, TWF1, XPR1, TRIM2, GLP1R, FAXC, PHF14, EEF1A1, UQCRB, PRTG, UBAP2L, MLLT1, ATMIN, RUBCN, OLFML2A, CSK, PLCXD3, FBXO22, ZZZ3,
CENPL, RHOQ, MMP14, DYRK2, CHRNE, KLHL14, YTHDF1, CBX5, SRGAP2, ZSWIM5, TNXB, JADE2, ZNF106, CSF1, MARK4, ELK1, STK4, FZD3, ZIC1, PPP1R10, COL4A1, TTN, GPR173, NRIP3, POU3F1,
RHBDL3, PRR14L, CARF, ANKRD52, AMBRA1, ATP9A, GALNT16, SRL, KPNA6, CELF1, FOXJ3, NXPH3, MSL1, BMPR2, MTPN, AGAP3, NECTIN1, PLXDC1, MED1, TTPAL, RGS6, ANK1, TSPAN5, SELENON, ZBTB43,
NPNT, TXNDC15, TMEM151A, FGF5, TMEM63B, PDK3, CNOT12, SCRT1, TVP23C-CDRT4, FXYD6, S100PBP, SEMA3G, C10orf55, DCAF10, HIPK2, TBL1X, KSR2, MIDEAS, SLC12A5, ITPKB, DUSP9, RALGAPA2, ALG10B, SCAMP5, KCNIP3,
HNRNPA3, ATP2B2, TGFA, DENND1B, SSPN, KCNN3, MTF1, PELI2, C3orf70, STK35, MEX3A, FUT9, TSPOAP1, PHF21A, ONECUT2, FRMPD4, MED29, ELK4, ZNF664, LRRC15, CELSR2, LUC7L3, GRSF1, IGF2BP1, POU2F1,
BTBD3, FAT3, FOXK1, TSTD2, SCARA3, TNRC6B, THRB, NT5DC3, ZDHHC3, SLC2A1, RBMS1, WDR35, TET3, CTNND1, GRIK3, DVL3, INSR, ADAMTS15, TSPAN3, NALF2, SGCD, MTSS2, SNX27, FMNL3

Link: http://www.targetscan.org/cgi-bin/targetscan/vert_70/targetscan.cgi?mirg=hsa-miR-4279
